GO term: ubiquitin-protein transferase inhibitor activity
Species: Dictyostelium discoideum
Database: Gene Ontology annotations
Description: Binds to and stops, prevents or reduces the activity of a ubiquitin-protein transferase.
Identifier: GO:0055105
Parent terms: is a enzyme inhibitor activity; is a ubiquitin-protein transferase regulator activity
Aspect: molecular function
Evidence codes: IBA biological aspect of ancestor

Genes annotated directly (1):
- DDB_G0269608 (hypothetical protein): enables, IBA
